# decreased pigmentation in the epidermis

Organism: Xenopus tropicalis
Source: Xenbase phenotype annotations

Decreased or loss of pigmentation of epidermis.

Genes whose perturbation gives this phenotype (3):
- slc2a7 (solute carrier family 2 member 7): TALEN PMID:33760303
- hps6 (HPS6, biogenesis of lysosomal organelles complex 2 subunit 3): TALEN PMID:27595926
- tyr (tyrosinase): mRNA injection PMID:23106502; CRISPR PMID:24401372

Identifier: XPO:0141342
Synonyms: epidermis hypopigmentation; loss of pigment in the epidermis
